Organism: Homo sapiens
Source: Enrichr library BioPlex 2017
Set type: proteins that physically interact with the named protein or belong to its complex
Resource: http://bioplex.hms.harvard.edu/

Genes (17):
CCDC9, PNN, TERF2IP, SPATA1, TERF2, DDX46, CSNK2A2, NKAP, CSNK2A1, SLC30A4, NCBP3, ACIN1, RNPS1, JMJD6, LUC7L, ZC3H18, CFAP20

Set: PRPF40A
